Organism: Xenopus tropicalis
Source: Alliance of Genome Resources disease annotations
Evidence codes: IEA electronic annotation

Associated genes (1):
- lig1 (ligase I, DNA, ATP-dependent): implicated via orthology, IEA based on LIG1 (Hsa)

Disease: immunodeficiency 96
A primary immunodeficiency disease that is characterized by onset of recurrent, usually viral, respiratory infections in infancy or early childhood and that has material basis in homozygous or compound heterozygous mutation in the LIG1 gene on chromosome 19q13.
Identifier: DOID:0061066
Synonyms: IMD96
Parent terms: is a autosomal recessive disease; is a primary immunodeficiency disease
